Disease: Fliedner-Zweier syndrome
Species: Mus musculus
Database: Alliance of Genome Resources disease annotations
Description: A syndromic intellectual disability characterized by variable manifestations including mild intellectual disability, seizures, behavioral abnormalities, and skeletal and structural anomalies that has material basis in heterozygous mutation in the SCAF4 gene on chromosome 21q22.
Identifier: DOID:0070653
Synonyms: FZS; SCAF4-related syndromic intellectual disability
Parent terms: is a autosomal dominant disease; is a syndromic intellectual disability
Evidence codes: IEA electronic annotation

Associated genes (1):
- Scaf4 (SR-related CTD-associated factor 4): implicated via orthology, IEA based on SCAF4 (Hsa)
